# L-tyrosine transmembrane transporter activity

Organism: Gallus gallus
Source: Gene Ontology annotations
Aspect: molecular function
Evidence codes: IEA electronic annotation

Enables the transfer of L-tyrosine from one side of a membrane to the other. L-tyrosine is 2-amino-3-(4-hydroxyphenyl)propanoic acid.

Genes annotated directly (2):
- SLC16A2 (solute carrier family 16 member 2): enables, IEA
- SLC16A10 (solute carrier family 16 member 10): enables, IEA

Identifier: GO:0005302
Synonyms: L-tyrosine permease activity
Parent terms: is a aromatic amino acid transmembrane transporter activity; is a L-amino acid transmembrane transporter activity
